# detoxification of zinc ion

Organism: Schizosaccharomyces pombe
Source: Gene Ontology annotations
Aspect: biological process
Evidence codes: EXP inferred from experiment

Any process that reduces or removes the toxicity of zinc ion. These include transport of zinc away from sensitive areas and to compartments or complexes whose purpose is sequestration of zinc ion.

Genes annotated directly (2):
- zhf1 (ER zinc importer, CDF family, Zhf1): involved in, EXP PMID:12050156
- zym1 (metallothionein Zym1): involved in, EXP PMID:12050156

Identifier: GO:0010312
Parent terms: is a detoxification of inorganic compound; part of stress response to zinc ion
